Organism: Homo sapiens
Source: GeneSigDB
Tissue: Lung not cancer
Study organism: Human
Platform: Custom cDNA Array
Source paper: PMID 16174304, Figure21

Genes (44):
- AGER (advanced glycosylation end-product specific receptor)
- BACH1 (BTB domain and CNC homolog 1)
- BZW1 (basic leucine zipper and W2 domains 1)
- CALM3 (calmodulin 3)
- CBX7 (chromobox 7)
- CCNG1 (cyclin G1)
- CDK7 (cyclin dependent kinase 7)
- CDR1 (cerebellar degeneration related 1)
- CORO2B (coronin 2B)
- CSF2RB (colony stimulating factor 2 receptor subunit beta)
- CYP17A1 (cytochrome P450 family 17 subfamily A member 1)
- DAZAP2 (DAZ associated protein 2)
- DEFA3 (defensin alpha 3)
- DEFA4 (defensin alpha 4)
- EIF4A2 (eukaryotic translation initiation factor 4A2)
- ELAVL1 (ELAV like RNA binding protein 1)
- ELOB (elongin B)
- FKBP8 (FKBP prolyl isomerase 8)
- FLI1 (Fli-1 proto-oncogene, ETS transcription factor)
- FNBP1 (formin binding protein 1)
- GCNT2 (glucosaminyl (N-acetyl) transferase 2 (I blood group))
- GPX1 (glutathione peroxidase 1)
- HDAC1 (histone deacetylase 1)
- HOXA2 (homeobox A2)
- IARS1 (isoleucyl-tRNA synthetase 1)
- ING1 (inhibitor of growth family member 1)
- LAMP1 (lysosome associated membrane protein 1)
- MEIS3 (Meis homeobox 3)
- MYC (MYC proto-oncogene, bHLH transcription factor)
- MYL6 (myosin light chain 6)
- NDRG1 (N-myc downstream regulated 1)
- NUCLEOLIN (nucleolin multifunctional protein)
- OSBPL3 (oxysterol binding protein like 3)
- PABPC1 (poly(A) binding protein cytoplasmic 1)
- PDCD4 (programmed cell death 4)
- PGRMC1 (progesterone receptor membrane component 1)
- PNN (pinin, desmosome associated protein)
- RNF4 (ring finger protein 4)
- SKP2 (S-phase kinase associated protein 2)
- SLC35A1 (solute carrier family 35 member A1)
- SMARCA2 (SWI/SNF related BAF chromatin remodeling complex subunit ATPase 2)
- TPM3 (tropomyosin 3)
- TPMT (thiopurine S-methyltransferase)
- ZFP36L2 (ZFP36 like 2 zinc finger CCCH-type)

Signature: Lung_not_cancer_Lee05_80genes
Figure 2: The top 40 discriminating genes with the highest distinction values for AS or NC groups
